Curated Gene Ontology annotations of one organism
Evidence codes: ISS sequence or structural similarity

mitochondrial inner membrane (cellular component, GO:0005743)
- mt-cyb (Cytochrome b): located in, ISS

Organism: Chauliodus sloani
